phosphatidylserine lysophospholipase A1 activity
Sus scrofa, Gene Ontology annotations

Catalysis of the reaction: a 1-acyl-sn-glycero-3-phospho-L-serine + H2O = sn-glycero-3-phospho-L-serine + a fatty acid + H+.

Identifier: GO:0120560
Synonyms: phosphatidylserine lysophospholipase A1-type activity
Parent terms: is a lysophospholipase A1 activity
Aspect: molecular function
Evidence codes: IBA biological aspect of ancestor; IEA electronic annotation

Genes annotated directly (2):
- ABHD12 (abhydrolase domain containing 12, lysophospholipase): enables, IBA; IEA
- ABHD12B (abhydrolase domain containing 12B): enables, IBA
